central retinal vein occlusion
Danio rerio, Alliance of Genome Resources disease annotations

An obstruction occurring within the central retinal vein, which is the sole venous drainage source of the retina.

Identifier: DOID:2450
Synonyms: central retinal vein thrombosis; CRVO; CRVT
Parent terms: is a retinal vein occlusion
Evidence codes: IEA electronic annotation

Associated genes (2):
- proca (protein C (inactivator of coagulation factors Va and VIIIa), a): implicated via orthology, IEA based on PROC (Hsa)
- serpinf1 (serpin peptidase inhibitor, clade F (alpha-2 antiplasmin, pigment epithelium derived factor), member 1): marker via orthology, IEA based on Serpinf1 (Rno)
